# protein kinase activity

Organism: Schizosaccharomyces pombe
Source: Gene Ontology annotations
Aspect: molecular function
Evidence codes: IBA biological aspect of ancestor; IDA direct assay; IEA electronic annotation; IGI genetic interaction; IMP mutant phenotype; ISS sequence or structural similarity; TAS traceable author statement

Catalysis of the phosphorylation of an amino acid residue in a protein, usually according to the reaction: a protein + ATP = a phosphoprotein + ADP.

Genes annotated directly (23):
- bub1 (protein kinase Bub1): enables, ISS; IBA
- byr2 (MAP kinase kinase kinase Byr2): enables, IEA; IBA
- cdc2 (cyclin-dependent protein kinase Cdk1/Cdc2): enables, IDA (has input cdc13) PMID:2569363; IDA PMID:3516412; IEA
- cdr1 (serine/threonine protein kinase (NIM1 family) Cdr1/Nim1): enables, IDA (has input cdr1) PMID:9135149; IEA
- ckb1 (CK2 family regulatory subunit Ckb1): enables, IMP PMID:19136623
- cmk1 (calcium/calmodulin-dependent protein kinase Cmk1): enables, IMP (has input prz1; part of negative regulation of calcineurin-mediated signaling) PMID:25081204; IEA
- cmk2 (MAPK-activated protein kinase Cmk2): enables, IDA (has input cmk2) PMID:12135745; IEA
- coq8 (protein kinase COQ8): enables, TAS PMID:38425362
- csk1 (cyclin-dependent kinase-activating kinase Csk1): enables, IDA PMID:12084729
- gsk3 (serine/threonine protein kinase Gsk3): enables, IDA PMID:8524294; IEA
- hhp1 (serine/threonine protein kinase (CK1 family) Hhp1): enables, IDA PMID:8026462; IEA
- ksg1 (serine/threonine protein kinase Ksg1): enables, IDA (has input ksg1) PMID:12805221; IEA
- lkh1 (dual-specificity): enables, IDA (has input csx1; part of cellular response to oxidative stress) PMID:17612531; IDA (has input lkh1) PMID:17612531; IDA (has input tup11) PMID:20200159; IDA (has input lkh1) PMID:20200159; 2 more
- nak1 (PAK-like kinase Nak1): enables, IDA PMID:12427731; IDA PMID:15731009; IEA
- pat1 (serine/threonine protein kinase Ran1/Pat1): enables, IDA (has input pat1) PMID:3357510; IDA (has input pat1) PMID:8945514; IEA
- pom2 (DYRK family protein kinase Pom2): enables, IGI with pom1 PMID:22174761; IEA
- prp4 (serine/threonine protein kinase Prp4): enables, IDA PMID:9102632; IEA
- rad3 (ATR checkpoint kinase Rad3): enables, IMP PMID:22302936; IDA PMID:8978690; IEA
- rio2 (RIO family protein kinase): enables, IEA; IBA
- tel1 (ATM checkpoint kinase): enables, IMP PMID:22302936
- tor1 (TORC2 serine/threonine protein kinase Tor1): enables, IDA PMID:17952063
- tor2 (TORC1 serine/threonine protein kinase Tor2): enables, IDA PMID:20144990
- wis1 (mitogen-activated protein kinase kinase Wis1): enables, IDA (happens during cellular hyperosmotic salinity response; has input wis1; part of stress-activated MAPK cascade) PMID:9693384; IEA

Genes annotated directly: enables, IEA (86):
- psk1 (serine/threonine protein kinase S6K family Psk1)
- hsk1 (Dbf4(Dfp1)-dependent protein kinase Hsk1)
- pek1 (MAP kinase kinase Pek1)
- nnk1 (serine/threonine protein kinase Nnk1)
- bud32 (serine/threonine protein kinase)
- ppk27 (serine/threonine protein kinase Ppk27)
- ppk31 (serine/threonine protein kinase Ppk31)
- plo1 (Polo kinase Plo1)
- byr1 (MAP kinase kinase Byr1)
- ppk29 (Ark1/Prk1 family protein kinase Ppk29)
- cdr2 (serine/threonine protein kinase Cdr2)
- shk1 (PAK-like kinase Shk1)
- sty1 (mitogen-activated protein kinase Sty1)
- pdk1 (serine/threonine protein kinase Ppk21/Pdk1)
- ssp1 (calcium/calmodulin-dependent (CaMKK) protein kinase Ssp1)
- wee1 (protein kinase Wee1)
- shk2 (PAK-like kinase Shk2)
- cds1 (replication checkpoint kinase cds1)
- sck2 (serine/threonine protein kinase S6K family Sck2)
- hhp2 (serine/threonine protein kinase (CK1 family) Hhp2)
- cka1 (serine/threonine protein kinase Cka1)
- sck1 (serine/threonine protein kinase S6K family Sck1)
- ppk18 (serine/threonine protein kinase Ppk18)
- pmk1 (MAP kinase Pmk1)
- ppk25 (serine/threonine protein kinase Ppk25)
- ppk16 (serine/threonine protein kinase Ppk16)
- cki1 (serine/threonine protein kinase (CK1 family) Cki1)
- pef1 (cyclin-dependent protein kinase Pho85/PhoA-like Pef1)
- cdc7 (serine/threonine protein kinase SIN pathway Cdc7)
- ppk15 (serine/threonine protein kinase Ppk15)
- cdk9 (P-TEFb-associated cyclin-dependent protein kinase Cdk9)
- ksp1 (serine/threonine protein kinase Ksp1)
- ppk13 (serine/threonine protein kinase Ppk13)
- cki2 (serine/threonine protein kinase (CK1 family) Cki2)
- pkp1
- ppk6 (serine/threonine protein kinase Ppk6)
- mek1 (meiosis-specific serine/threonine protein kinase)
- mug27 (protein kinase Mug27/Slk1)
- ppk22 (serine/threonine protein kinase Ppk22)
- ark1 (aurora kinase)
- mph1 (dual-specificity protein kinase Mph1)
- gad8 (serine/threonine protein kinase (AGC family) Gad8)
- lsk1 (P-TEFb-associated cyclin-dependent protein kinase Lsk1)
- ppk1 (serine/threonine protein kinase Ppk1)
- oca2 (serine/threonine protein kinase Oca2)
- vps15 (serine/threonine protein kinase Vps15)
- dsk1 (SR protein-specific kinase Dsk1)
- hri2 (eIF2 alpha kinase Hri2)
- cki3 (serine/threonine protein kinase (CK1 family) Cki3)
- srb10 (mediator complex cyclin-dependent protein kinase subunit Srb10)
- sid2 (serine/threonine protein kinase (NDR family) Sid2)
- srk1 (MAPK-activated protein kinase Srk1)
- pck2 (protein kinase C Pck2)
- atg1 (autophagy serine/threonine protein kinase Atg1)
- kin1 (MARK/PAR-1 kinase Kin1)
- ppk24 (serine/threonine protein kinase Ppk24)
- mik1 (M phase inhibitor protein kinase Mik1)
- gcn2 (eIF2 alpha kinase Gcn2)
- mde3 (serine/threonine protein kinase Mde3)
- pka1 (cAMP-dependent protein kinase catalytic subunit Pka1)
- ppk38 (Ark1/Prk1 family protein kinase Ppk38)
- ppk33 (serine/threonine protein kinase Ppk33)
- ppk9 (serine/threonine protein kinase Ppk9)
- mcs6 (transcription factor TFIIH associated cyclin-dependent protein kinase Mcs6)
- pck1 (protein kinase C (PKC)-like Pck1)
- ppk30 (Ark1/Prk1 family protein kinase Ppk30)
- pom1 (DYRK family cell polarity protein kinase Pom1)
- pit1 (serine/threonine protein kinase Pit1)
- ckk2 (calcium/calmodulin-dependent (CaMKK) protein kinase kinase Ckk2/Ppk34)
- hri1 (eIF2 alpha kinase Hri1)
- cdk11 (Cdk11-cyclinL compex kinase subunit Cdk11)
- spk1 (MAP kinase Spk1)
- orb6 (serine/threonine protein kinase Orb6)
- gsk31 (serine/threonine protein kinase Gsk31)
- ppk8 (serine/threonine protein kinase Ppk8)
- chk1 (protein kinase Chk1)
- ppk14 (serine/threonine protein kinase Ppk14)
- ire1 (serine/threonine protein kinase Ppk4)
- ppk3 (protein kinase domain and HEAT repeat protein Ppk3)
- hal4 (serine/threonine protein kinase Hal4)
- wis4 (MAP kinase kinase kinase Wis4)
- win1 (MAP kinase kinase kinase Win1)
- ssp2 (AMP-activated serine/threonine-protein kinase catalytic subunit Ssp2)
- mkh1 (MEK kinase (MEKK) Mkh1)
- fin1 (NIMA-like serine/threonine protein kinase Fin1)
- cek1 (serine/threonine protein kinase Cek1)

Further genes annotated to more specific terms (12):
hrk1, mak1, mak2, mak3, mpr1, mug51, ppk11, ppk32, prp40, rio1, sid1, spo4

Identifier: GO:0004672
Parent terms: is a kinase activity; is a phosphotransferase activity, alcohol group as acceptor; is a catalytic activity, acting on a protein
Child terms with annotated genes: protein histidine kinase activity (3); protein serine/threonine kinase activity (110); protein serine/threonine/tyrosine kinase activity (11); protein tyrosine kinase activity (13); histidine phosphotransfer kinase activity (1); histone kinase activity (5); cyclin-dependent protein kinase activity (8); protein serine kinase activity (106)
